isocarboxazid
Homo sapiens, DSigDB

Evidence: approved drug, ChEMBL activity

Targets (1):
- CYP1A2 (cytochrome P450 family 1 subfamily A member 2): AC50 12589.2 nM
